PMC6345743 F5
Homo sapiens, Enrichr library PFOCR Pathways 2023

Study: PMC6345743
Set type: genes read from a pathway figure of a published paper
Resource: https://pfocr.wikipathways.org/

Genes (15):
AGRN, CA6, CA7, CAR6, CAR7, CHAD, COMP, FAS, GAL, ITGAL, PDGFB, SI, SV2B, TH, THBS3
